Organism: Homo sapiens
Source: Enrichr library Rummagene transcription factors
Set type: gene sets mined from supplementary tables of open-access papers
Resource: https://rummagene.com/

Genes (108):
ADAM10, AFF1, ANP32A, ANP32CP, APOLD1, ARHGDIB, ARID1B, ARID2, ARPP21, ARRDC3, ATP8B4, BCL11A, BCL2, CACNB4, CAMK2D, CDCA7, CDK14, CDK6, CELF2, CHD2, CLEC2D, CNST, CPEB2, CTBP2, CXXC5,
CYTIP, DGKD, DIAPH1, EBF1, ELOVL6, ERG, EVI2B, FLT3, FUT4, GNAQ, HIPK3, HIVEP2, HMGA2, HMGB1, HNRNPF, IER2, IGF1R, IKZF1, IRAG2, JMJD1C, KLRC4-KLRK1, KLRK1, LAT2, LEF1, LMO4,
LRRFIP2, MAFG, MAP3K1, MBNL1, MEF2C, MEIS1, NR3C1, NUSAP1, PAN3, PAX5, PDE4DIP, PHLPP1, PIK3CD, PKM, PLEK, PPP2R5C, PPP6R1, PROM1, PTEN, PTPN6, PTPRR, REEP3, RHOH, RNF19B, RNF220,
ROBO1, RUNX1, RUNX2, SEMA3A, SENP6, SMC4, SOX11, SPEN, SPN, SPRY4, ST8SIA4, STC2, STK17B, SUPT3H, SYK, SYT1, TAPT1, TASL, TBC1D14, TGFBR2, TGIF1, TMPO, TNRC18, TPD52, TRHDE,
TSC22D2, TUT7, UBASH3B, ZC3H12C, ZC3HAV1, ZCCHC7, ZEB2, ZMYND8

Set: PMC5263239-mmc2.xls-SEM - MLL-AF4-Spreading Targets Gene Names 117 Unique KMT2A
Study: PMC5263239
